GO term: cobalt ion transmembrane transporter activity
Species: Pseudomonas aeruginosa PAO1
Database: Gene Ontology annotations
Description: Enables the transfer of cobalt (Co2+) ions from one side of a membrane to the other.
Identifier: GO:0015087
Parent terms: is a transition metal ion transmembrane transporter activity
Aspect: molecular function
Evidence codes: IBA biological aspect of ancestor

Genes annotated directly (2):
- PA1873 (hypothetical protein): enables, IBA
- corA (magnesium/cobalt transporter): enables, IBA
